Organism: Homo sapiens
Source: Enrichr library HuBMAP ASCTplusB augmented 2022
Set type: marker genes of a cell type
Resource: https://hubmapconsortium.github.io/ccf-asct-reporter/

Genes (101):
- AC009014.3
- ACE (angiotensin I converting enzyme)
- ADAMTSL1 (ADAMTS like 1)
- ADAMTSL2 (ADAMTS like 2)
- ADCY5 (adenylate cyclase 5)
- AF186192.5
- ALDH1A1 (aldehyde dehydrogenase 1 family member A1)
- ANOS2P (anosmin 2, pseudogene)
- AP3B2 (adaptor related protein complex 3 subunit beta 2)
- ATL1 (atlastin GTPase 1)
- ATP2A3 (ATPase sarcoplasmic/endoplasmic reticulum Ca2+ transporting 3)
- B3GAT1 (beta-1,3-glucuronyltransferase 1)
- CACNA1B (calcium voltage-gated channel subunit alpha1 B)
- CADPS (calcium dependent secretion activator)
- CBFA2T3 (CBFA2/RUNX1 partner transcriptional co-repressor 3)
- CD8B (CD8 subunit beta)
- CDO1 (cysteine dioxygenase type 1)
- CFAP90 (cilia and flagella associated protein 90)
- CHGA (chromogranin A)
- CHGB (chromogranin B)
- CHST8 (carbohydrate sulfotransferase 8)
- CLIC5 (CLIC family member 5)
- CLSTN2 (calsyntenin 2)
- CPAMD8 (C3 and PZP like alpha-2-macroglobulin domain containing 8)
- CPLX2 (complexin 2)
- CPNE4 (copine 4)
- CRTAC1 (cartilage acidic protein 1)
- CUX2 (cut like homeobox 2)
- CYP7B1 (cytochrome P450 family 7 subfamily B member 1)
- DACH1 (dachshund family transcription factor 1)
- DACT2 (dishevelled binding antagonist of beta catenin 2)
- DISP3 (dispatched RND transporter family member 3)
- DLGAP1 (DLG associated protein 1)
- DNAJA4 (DnaJ heat shock protein family (Hsp40) member A4)
- DRD2 (dopamine receptor D2)
- DTX1 (deltex E3 ubiquitin ligase 1)
- ELAPOR1 (endosome-lysosome associated apoptosis and autophagy regulator 1)
- ELMO1 (engulfment and cell motility 1)
- ERG (ETS transcription factor ERG)
- ERP27 (endoplasmic reticulum protein 27)
- FAM3B (FAM3 metabolism regulating signaling molecule B)
- FMOD (fibromodulin)
- FREM1 (FRAS1 related extracellular matrix 1)
- FRRS1L (ferric chelate reductase 1 like)
- GPRIN3 (GPRIN family member 3)
- GRIK3 (glutamate ionotropic receptor kainate type subunit 3)
- GRP (gastrin releasing peptide)
- IHH (Indian hedgehog signaling molecule)
- INSM1 (INSM transcriptional repressor 1)
- ITGA9 (integrin subunit alpha 9)
- ITM2A (integral membrane protein 2A)
- KCNA2 (potassium voltage-gated channel subfamily A member 2)
- KCNC1 (potassium voltage-gated channel subfamily C member 1)
- KCNH6 (potassium voltage-gated channel subfamily H member 6)
- KCNK3 (potassium two pore domain channel subfamily K member 3)
- KCNMB2 (potassium calcium-activated channel subfamily M regulatory beta subunit 2)
- LDLRAD4 (low density lipoprotein receptor class A domain containing 4)
- LGR5 (leucine rich repeat containing G protein-coupled receptor 5)
- MAP6 (microtubule associated protein 6)
- MGP (matrix Gla protein)
- MPPED1 (metallophosphoesterase domain containing 1)
- MYO1G (myosin IG)
- NCAM1 (neural cell adhesion molecule 1)
- NEFH (neurofilament heavy chain)
- NPY (neuropeptide Y)
- NRCAM (neuronal cell adhesion molecule)
- NRXN2 (neurexin 2)
- PAX5 (paired box 5)
- PCDH8 (protocadherin 8)
- PCP4 (Purkinje cell protein 4)
- PHF21B (PHD finger protein 21B)
- PHYHIPL (phytanoyl-CoA 2-hydroxylase interacting protein like)
- PI15 (peptidase inhibitor 15)
- PLA2G4C (phospholipase A2 group IVC)
- PRXL2A (peroxiredoxin like 2A)
- PXMP4 (peroxisomal membrane protein 4)
- QPCT (glutaminyl-peptide cyclotransferase)
- RAB3C (RAB3C, member RAS oncogene family)
- RAMP2 (receptor activity modifying protein 2)
- RERG (RAS like estrogen regulated growth inhibitor)
- RIMBP2 (RIMS binding protein 2)
- RORB (RAR related orphan receptor B)
- SCG2 (secretogranin II)
- SCGN (secretagogin, EF-hand calcium binding protein)
- SDK2 (sidekick cell adhesion molecule 2)
- SEZ6 (seizure related 6 homolog)
- SHE (Src homology 2 domain containing E)
- SLC38A11 (solute carrier family 38 member 11)
- SMPD3 (sphingomyelin phosphodiesterase 3)
- SNAP25 (synaptosome associated protein 25)
- SV2B (synaptic vesicle glycoprotein 2B)
- SYN1 (synapsin I)
- SYT2 (synaptotagmin 2)
- TAFA5 (TAFA chemokine like family member 5)
- TMEM150C (transmembrane protein 150C)
- TMEM26 (transmembrane protein 26)
- TOX (thymocyte selection associated high mobility group box)
- TRGV9 (T cell receptor gamma variable 9)
- ZFP3 (ZFP3 zinc finger protein)
- ZNF662 (zinc finger protein 662)
- ZNF853 (zinc finger protein 853)

Set: Endocrine-Paracrine Cell Of Prostate gland - Prostate Gland
